Organism: Danio rerio
Source: Gene Ontology annotations
Aspect: cellular component
Evidence codes: IBA biological aspect of ancestor; IEA electronic annotation

Genes annotated directly (3):
- uqcr10 (ubiquinol-cytochrome c reductase, complex III subunit X): part of, IEA; IBA
- uqcrq (ubiquinol-cytochrome c reductase, complex III subunit VII): part of, IEA; IBA
- uqcrc2a (ubiquinol-cytochrome c reductase core protein 2a): part of, IBA

GO term: respiratory chain complex III
A protein complex that transfers electrons from ubiquinol to cytochrome c and translocates two protons across a membrane. The complex contains a core structure of three catalytic subunits: cytochrome b, the Rieske iron sulfur protein (ISP), and cytochrome c1, which are arranged in an integral membrane-bound dimeric complex; additional subunits are present, and vary among different species.
Identifier: GO:0045275
Synonyms: complex III; cytochrome bc(1) complex; cytochrome bc1 complex; ubiquinol-cytochrome c oxidoreductase complex; ubiquinol-cytochrome-c reductase complex
Parent terms: is a cytochrome complex; is a respiratory chain complex; is a transmembrane transporter complex; is a oxidoreductase complex
